GO term: post-Golgi vesicle-mediated transport
Species: Canis lupus familiaris
Database: Gene Ontology annotations
Description: The directed movement of substances from the Golgi to other parts of the cell, including organelles and the plasma membrane, mediated by small transport vesicles.
Identifier: GO:0006892
Synonyms: post-Golgi transport
Parent terms: is a Golgi vesicle transport
Child terms with annotated genes: Golgi to plasma membrane transport (43); Golgi to endosome transport (9); Golgi to vacuole transport (21)
Aspect: biological process
Evidence codes: IBA biological aspect of ancestor; IEA electronic annotation

Genes annotated directly (6):
- MYO1B (myosin IB): involved in, IEA
- RABIF (RAB interacting factor): involved in, IBA; IEA
- RP2 (RP2 activator of ARL3 GTPase): involved in, IBA; IEA
- SORCS1 (sortilin related VPS10 domain containing receptor 1): involved in, IEA
- SORL1 (sortilin related receptor 1): involved in, IBA; IEA
- SORT1 (sortilin 1): involved in, IEA

Further genes annotated to more specific terms (68):
A0A8I3MNU4, A0A8I3MYL0, ANK3, ANKFY1, AP1AR, AP1M2, AP2M1, AP3D1, AP3M1, AP3M2, AP3S1, AP3S2, AP4M1, ARFGEF2, ARFRP1, ARL3, BLZF1, CCDC22, CCDC91, CCDC93, CEP19, CLN3, DOP1A, DOP1B, EHD3,
EXOC1, EXOC2, EXOC4, EXOC5, EXOC6, EXOC6B, EXOC8, GAK, GBF1, GGA1, GGA2, GGA3, GOLGA7, GOLPH3, GOLPH3L, KLHL20, LAMP1, LLGL1, LLGL2, LOC119866770, NSF, OPTN, PHAF1, PREPL, RAB10,
RAB11FIP3, RAB14, RAB26, RAB31, RABEP1, SEC16A, SRPRB, STEAP2, STXBP5, STXBP5L, STXBP6, SYS1, VAMP5, VPS35L, VPS52, VPS54, VTI1A, VTI1B
